# alpha-1,4-mannosyltransferase activity

Organism: Drosophila melanogaster
Source: Gene Ontology annotations
Aspect: molecular function
Evidence codes: IEA electronic annotation

Catalysis of the transfer of a mannose residue to an oligosaccharide, forming an alpha-(1->4) linkage.

Genes annotated directly (1):
- PIG-M (Phosphatidylinositol glycan anchor biosynthesis class M): enables, IEA

Identifier: GO:0051751
Parent terms: is a mannosyltransferase activity
Child terms with annotated genes: dol-P-Man:GlcN-acyl-PI alpha-1,4-mannosyltransferase activity (1)
